# H3K9me3_Adipose Nuclei

Organism: Homo sapiens
Source: Harmonizome dataset Roadmap Epigenomics Histone Modification Site Profiles
Set type: histone modification site profile
Association: gene-histone modification site profile associations by modification of histone near gene in cell or tissue
Measurement: histone DNA-binding by ChIP-seq

Genes (55):
DLX2, DOCK2, DRGX, FBXO39, FEM1A, FERD3L, FTHL17, GHSR, GIMAP1, GIMAP1-GIMAP5, GLB1L3, H2BW1, HES1, ISL2, KRTAP2-2, KRTAP4-6, LGALS13, LOC285593, LOC286083, LOC729911, MEGF10, MGRN1, MIR501, MIR510, MTRNR2L7,
MTUS2, MUC12, NTMT2, ODR4, OR10A5, PRECSIT, PRLHR, RBPJ, ROCK1P1, RPL39, RTL3, SERPINA7, SERPINA9, SLC7A14, SNORD115-25, SNORD115-38, SNORD115-47, SNORD116-23, SRD5A1P1, SRPX, TMEM132B, TNFSF11, TPR, TTC1, USP5,
ZC3H15, ZNF331, ZNF663P, ZNF814, ZSCAN12P1
